calcium-transporting ATPase activity (GO:0005388)
Danio rerio, FishEnrichr library GO Molecular Function 2018

Set type: genes annotated to a Gene Ontology molecular function

Genes (13):
atp2a1, atp2a1l, atp2a2a, atp2a2b, atp2a3, atp2b1a, atp2b1b, atp2b2, atp2b3a, atp2b3b, atp2b4, atp2c1, si:dkey-28b4
